# WDR31

Organism: Homo sapiens
Source: Harmonizome dataset Pathway Commons Protein-Protein Interactions
Set type: interacting protein
Association: protein-protein associations from low-throughput or high-throughput protein-protein interaction data
Measurement: association by data aggregation

WD repeat domain 31. This gene encodes a member of the WD repeat protein family. WD repeats are minimally conserved regions of approximately 40 amino acids typically bracketed by gly-his and trp-asp (GH-WD), which may facilitate formation of heterotrimeric or multiprotein complexes. Members of this family are involved in a variety of cellular processes, including cell cycle progression, signal transduction, apoptosis, and gene regulation. Multiple alternatively spliced transcript variants encoding distinct isoforms have been found for this gene but the biological validity of some variants has not been determined. [provided by RefSeq, Jul 2008] (NCBI Entrez Gene Database, 114987)

Genes (1):
- NUDC (nuclear distribution C, dynein complex regulator)

Link: http://www.ncbi.nlm.nih.gov/gene/114987
